GO term: regulation of cellular response to X-ray
Species: Homo sapiens
Database: Gene Ontology annotations
Description: Any process that modulates the frequency, rate or extent of cellular response to X-ray.
Identifier: GO:2000683
Synonyms: regulation of cellular response to X-ray radiation stimulus
Parent terms: is a regulation of response to stimulus; is a regulation of cellular process
Regulates: regulates cellular response to X-ray
Aspect: biological process
Evidence codes: IMP mutant phenotype

Genes annotated directly (1):
- GATA3 (GATA binding protein 3): involved in, IMP PMID:19735555
